BCL6 (BCL6 transcription repressor)
Homo sapiens, ChEA3 tissue library, osteoblast

Content: genes co-expressed with the factor in samples of this tissue

Co-expressed genes (300):
SLC35E2B TNFRSF1A PIK3R1 PER1 PLA2G6 GDPD5 TNRC18 GGT7 SIX5 FOXO3 ITPKC UBE3B IL1R1 ZFP36 AVIL CSF1 TOB2 HDAC7 CBLN3 TBKBP1 POM121L9P SLC2A10 NISCH MEGF8 VPS39
ELF1 SVEP1 TNS2 GAA MOB3C ADHFE1 CEBPD ZFP36L2 FBLN5 CTDSP2 SMPDL3A SLC9A9 ZBTB16 CRTC1 CAPN3 ARSA IL10RB DPT ZFP36L1 ADGRA2 HR MAOA PNPLA7 PRPF40B CNOT12
FBLN1 CH17-472G23.4 NFIA R3HDM2 PNMA8B STAT3 FMO4 CAT SGCE PTK2B PHF21A C1RL LPIN3 C1R RGCC POM121L3P MNT NFATC4 CCDC102A MTMR9LP SLC26A6 CTF1 STK36 ADAM33 GGTLC4P
MAP3K12 KLF15 PODNL1 SYNGAP1 NYNRIN TMEM198B B3GNT9 STOM C1S LDB1 MKRN1 JUNB MAU2 EDNRB CFD TMEM80 OBSL1 ZCCHC24 ZBTB7A PDK4 RBPMS RASL11A ZER1 MAP2K5 TTC17
TMEM129 EDA2R IRS2 SKOR1 SLC27A3 RAB11FIP3 VGLL4 RP11-958N24.1 ZBTB22 TMT1A STAT6 KHNYN ACSS1 PISD ADM CICP14 TNS3 TRANK1 CACNB2 GRIA1 FAM43A ERMP1 MTHFSD PLXNB1 MTSS2
ZHX3 CLSTN3 LRP10 HERPUD2 SLC45A1 SBNO2 PHYKPL RP11-5A19.5 CLDN7 SYPL2 ARMC12 LAMB2 ACVRL1 MST1 CCNL1 ZNF862 GPR153 AC234582.2 PILRA C1QTNF7 THRA CBX7 RP11-162P23.2 OPRL1 PLXNB2
ZFP41 EML3 PIP5K1C SLC22A17 CDIPT COL16A1 CLIP3 FAM20C IGFBP4 CROCC ANKRD24 FAS ENGASE BCRP1 YPEL3 NATD1 ATXN7L1 HOXA11 CD248 CREBBP CALCOCO1 ZNF608 CBX6 ADH1A CYP7B1
RP11-106M3.2 CD81 KCNIP2 ZBTB4 NEK9 ZSWIM8 CEMIP IFITM2 JAK3 MTHFR SOD3 ARHGEF25 CHKB-CPT1B STAT5A COL27A1 DAB1 MAML3 TM9SF4 POM121L1P CD7 ABCC5 SPRY1 CEL TMEM79 BICRA
RNF44 KIAA1614 GRAMD4 ISL2 WDTC1 GLI3 NPR2 RSPO1 PPARG CFAP126 EEPD1 TECPR2 MAVS GPX3 APOD GSTK1 TMEM240 TLE1 SERPING1 EPHB6 FBLN2 PEX6 ADH1B LTBP3 OSR2
ZNF517 IFT140 ZNF497 MBTPS1 RPL32P3 SUSD6 TRAF1 CEBPB NUMA1 CLU SLC12A7 NUMBL D2HGDH CITED2 SRPX ARHGAP20 HSD17B1P1 RANBP10 HCG4P11 ADGRD1 AC114755.3 ANGPTL2 STIM1 SPIDR YPEL4
ACE PDGFRA MLLT6 CYP27A1 CNNM3 FRAS1 BHLHE22 ZHX2 MASP1 GLUL TBC1D20 UCN PHKA2 ZNF519P3 SSH3 RP11-211G3.2 SECTM1 POM121L7P CD302 FAM193B TGFBR3 RARRES1 RIPOR3 MARCHF10 SH2B1
DENND2B IL6R PLEKHA6 ANTXR1 FHIP2B EVC PRRT2 S1PR2 ATXN7L2 NIPAL2 CHRDL1 METTL25B FNDC3A RASL11B BRINP2 PCED1A XPC FAM20A GIGYF1 WEE1 CRAMP1 SNX18 NAPRT TUBGCP6 ALDH1A1
